Conus zeylanicus: curated Gene Ontology annotations
Source: UniProt-GOA
Evidence codes: EXP inferred from experiment

extracellular region (cellular component, GO:0005576)
- P0DP18 (Contryphan-Ze): located in, EXP PMID:17902199
